# Amyloid neuropathy

Organism: Homo sapiens
Source: Enrichr library Rare Diseases GeneRIF ARCHS4 Predictions
Set type: genes associated with a disease
Resource: https://www.ncbi.nlm.nih.gov/gene/about-generif

Genes (200):
A2M, ABCA2, ABCD1, ABHD12, ABR, ACADVL, ACP2, ACP5, ACSL1, AGAP3, AGPAT3, ALDH2, ALDH4A1, APLP2, APOC1, APOE, AQP1, ARAP1, ARHGAP31, ARHGEF10L, ARHGEF11, ARL8A, ARSA, ASAH1, ATP6V0C,
ATRN, BCL2L2, BCL3, BOK, C1QA, C1QB, C1QC, C1R, C1S, C2, C3, C4A, CAMTA2, CD14, CD163, CD63, CD68, CD81, CDC42BPB, CDK18, CEBPB, CEBPD, CHMP4B, CLCN7, CLIP2,
CLPTM1, CMKLR1, CREG1, CRYL1, CSF1R, CST3, CTIF, CTSA, CTSB, CTSD, CTSH, CTSL, CTSZ, CYP27A1, DBNDD2, DNAJB2, DNAJC5, DPP7, EMILIN2, ENG, EPAS1, EPB41L3, EPHX1, FAM20C, FCGRT,
FOLR2, FTL, GAA, GAS7, GJB1, GLUD1, GNAI2, GNS, GRINA, GRN, GSN, H6PD, HEXB, HMOX1, HTRA1, ICAM1, IFI30, IL13RA1, INF2, ITPK1, KCTD12, KIAA0930, KLF9, LAMP1, LGI3,
LGMN, LILRB4, LMTK1, LRP1, LRP10, LYNX1, MAN2B1, MAOB, MAPKAPK2, METRNL, MGAT1, MGLL, MINK1, MOB3C, MRAS, MTSS2, MYO9B, NACC2, NAGLU, NAPA, NBL1, NDRG2, NDST1, NFE2L1, NFIX,
NINJ1, NPC2, NPL, NPTN, NR1H3, NUCB1, OGFR, OGFRL1, PC, PDXK, PFKFB3, PIP5K1C, PLD3, PLEKHB1, PLEKHM2, PLEKHO2, PLXND1, PNPLA6, PPARD, PRKACA, PSAP, PTGDS, PXDC1, RAB5C, RAB7B,
RALGDS, RASSF4, RNASE1, RP11-295K3.1, RXRA, SCARB2, SDF4, SELENOP, SERPING1, SIGLEC1, SIRPA, SLC15A3, SLC66A2, SLCO2B1, SORT1, SPHK1, SPRYD3, SPSB1, SQOR, SQSTM1, STAB1, TAOK2, TEF, TFE3, TGOLN2,
TIMP2, TMBIM1, TMEM127, TMEM63B, TMT1A, TNFRSF1A, TNIP1, TNS2, TNS3, TOLLIP, TOM1, TOM1L2, TP53INP2, TPCN1, TPP1, TPRG1L, TREM2, TSC22D4, TSPAN4, TYMP, USF2, VSIG4, WBP2, ZBTB4, ZCCHC24
